# parasegment 15

Organism: Drosophila melanogaster
Source: FlyBase phenotype annotations (phenotypic class, or the anatomical structure affected)

Embryonic metameric unit comprising the posterior compartment of abdominal segment 9 and the anterior compartment of abdominal segment 10.

Genes whose perturbation gives this phenotype (2):
- eIF4A (eukaryotic translation initiation factor 4A): eIF4A<162-7> PMID:8455559; eIF4A<162-8> PMID:8455559; eIF4A<162-18> PMID:8455559; 1 more
- ftz (fushi tarazu): ftz<3-413.hs> PMID:1348571; ftz<hs.PK> PMID:14654217; ftz<Δ257-316.hs> PMID:14654217; 2 more

Further genes annotated to more specific terms (1):
smo

Identifier: FBbt:00000153
Parent terms: is a parasegment
Child terms with annotated genes: abdominal segment 10 anterior compartment (1)
